Relations of Homo sapiens LCLAT1 in curated interaction databases, through Pathway Commons

LCLAT1 interacts with ADAM2 (IntAct/BioGRID) [PMID 28514442]; ADAM21 (IntAct/BioGRID) [PMID 28514442, 33961781]; ADAM30 (IntAct/BioGRID) [PMID 28514442]; ADAM32 (IntAct/BioGRID) [PMID 28514442, 33961781]; ADGRG5 (IntAct/BioGRID) [PMID 28514442, 33961781]; ATP2B2 (IntAct/BioGRID) [PMID 28514442]; C3orf52 (BioGRID) [PMID 33961781]; CCR6 (BioGRID) [PMID 33961781]; CD63 (BioGRID) [PMID 33961781]; CHRNA9 (BioGRID) [PMID 26186194]; CHRND (IntAct/BioGRID) [PMID 28514442]; CLEC2D (IntAct/BioGRID) [PMID 28514442]; CMTM5 (BioGRID) [PMID 33961781]; COPA (BioGRID) [PMID 35271311]; COPB2 (BioGRID) [PMID 35271311]; COPE (BioGRID) [PMID 35271311]; DLK2 (IntAct/BioGRID) [PMID 28514442, 33961781]; DNAJC5 (BioGRID) [PMID 33961781]; ELAVL1 (BioGRID) [PMID 19322201]; FAM174A (BioGRID) [PMID 33961781]; FOLR1 (BioGRID) [PMID 33961781]; FRMD3 (IntAct/BioGRID) [PMID 28514442, 33961781]; GABRG2 (IntAct/BioGRID) [PMID 28514442]; GOPC (IntAct/BioGRID) [PMID 25416956]; GPR21 (IntAct/BioGRID) [PMID 28514442].
LCLAT1 interacts with GPR52 (BioGRID) [PMID 26186194]; IGFL3 (BioGRID) [PMID 33961781]; IPPK (IntAct/BioGRID) [PMID 28514442]; KCNA2 (BioGRID) [PMID 33961781]; KCNMB3 (BioGRID) [PMID 33961781]; LMBR1L (BioGRID) [PMID 31073040]; LMNA (BioGRID) [PMID 32344865]; LNX1 (IntAct/BioGRID) [PMID 25416956]; LPCAT2 (BioGRID) [PMID 33961781]; LYPD6 (BioGRID) [PMID 26186194]; MARCHF4 (BioGRID) [PMID 33961781]; MS4A15 (BioGRID) [PMID 33961781]; NIPAL1 (BioGRID) [PMID 33961781]; NKAIN1 (BioGRID) [PMID 33961781]; OR10H2 (BioGRID) [PMID 33961781]; OTULINL (BioGRID) [PMID 31056421]; PGRMC1 (BioGRID) [PMID 35271311]; PICK1 (IntAct/BioGRID) [PMID 32296183]; PLEKHA4 (BioGRID) [PMID 31091453]; PRKN (BioGRID) [PMID 35256949]; PRRT2 (IntAct/BioGRID) [PMID 26186194, 28514442, 33961781]; PVRIG (BioGRID) [PMID 26186194]; RETREG3 (IntAct/BioGRID) [PMID 26186194, 28514442]; RNF2 (BioGRID) [PMID 24457600]; RNF4 (BioGRID) [PMID 29180619].
LCLAT1 interacts with RXFP1 (BioGRID) [PMID 33961781]; SIDT2 (BioGRID) [PMID 33961781]; SLC30A2 (BioGRID) [PMID 33961781]; SLC39A7 (BioGRID) [PMID 33961781]; SLC4A8 (IntAct/BioGRID) [PMID 28514442]; TCTN3 (IntAct/BioGRID) [PMID 26638075]; TIPARP (BioGRID) [PMID 35439318]; TM4SF5 (BioGRID) [PMID 33961781]; TMEM63C (BioGRID) [PMID 33961781]; TMEM72 (BioGRID) [PMID 33961781]; TP53 (BioGRID) [PMID 32807901]; TRIM67 (BioGRID) [PMID 36215168]; TSPAN15 (BioGRID) [PMID 33961781]; TSPAN2 (IntAct/BioGRID) [PMID 28514442]; TSPAN5 (IntAct/BioGRID) [PMID 26186194, 28514442, 33961781]; TSPAN8 (BioGRID) [PMID 33961781]; TTYH1 (BioGRID) [PMID 33961781]; UNC93B1 (IntAct/BioGRID) [PMID 30833792]; VIRMA (BioGRID) [PMID 29507755].